# phosphatidylinositol deacylase activity

Organism: Candida albicans SC5314
Source: Gene Ontology annotations
Aspect: molecular function
Evidence codes: IMP mutant phenotype

Catalysis of the reaction: 1-phosphatidyl-1D-myo-inositol + H2O = 1-acyl-sn-glycero-3-phospho-D-myo-inositol + a carboxylate + H+.

Genes annotated directly (1):
- BST1: enables, IMP PMID:27708385

Identifier: GO:0050185
Parent terms: is a carboxylic ester hydrolase activity
